# GOCC_RNA_POLYMERASE_II_TRANSCRIPTION_REPRESSOR_COMPLEX

Organism: Homo sapiens
Source: MSigDB 2026.2.Hs, GO cellular component

RNA polymerase II transcription repressor complex

Members (30):
BIN1, MYC, MNT, DR1, MXD4, TBX18, E2F5, ETV3, MXI1, MXD1, CTNNBIP1, MGA, LIN54, MAX, DDX20, RBL1, LIN9, MLX, E2F4, TFDP2, CTNNB1, FOXO3, E2F6, RBL2, TFDP1,
LIN37, TBX15, DRAP1, LIN52, RBBP4

Exact source: GO:0090571
